Organism: Homo sapiens
Source: Harmonizome dataset HMDB Metabolites of Enzymes
Set type: metabolite
Association: protein-metabolite associations by manual literature curation
Measurement: association by literature curation

Genes (34):
PLB1, MOGAT2, CPT1A, PNLIP, LIPF, P4HB, PNPLA4, DGAT2, APOA5, MTTP, CD36, CETP, CEL, APOA4, CPT2, PNLIPRP1, LIPE, LIPA, LIPG, APOB, MGLL, PNPLA3, LPL, CPT1B, LIPC,
SLC27A1, CES1, PNLIPRP2, APOE, APOA1, MOGAT3, DGAT1, APOC3, MOGAT1

Set: TG(16:0/18:3(9Z,12Z,15Z)/22:4(7Z,10Z,13Z,16Z))
Link: http://www.hmdb.ca/metabolites/HMDB44492
